GO term: non-canonical Wnt signaling pathway
Species: Homo sapiens
Database: Gene Ontology annotations
Description: A type of Wnt signaling pathway in which Wnt binding to its receptor on the surface of a target cell results in the by propagation of the molecular signals via effectors other than beta-catenin.
Identifier: GO:0035567
Synonyms: beta-catenin-independent Wnt receptor signaling pathway; non-canonical Wnt receptor signaling pathway; non-canonical Wnt receptor signalling pathway; non-canonical Wnt-activated signaling pathway
Parent terms: is a Wnt signaling pathway
Child terms with annotated genes: Wnt signaling pathway, calcium modulating pathway (4); Wnt signaling pathway, planar cell polarity pathway (29)
Aspect: biological process
Evidence codes: IBA biological aspect of ancestor; IDA direct assay; IEA electronic annotation; IMP mutant phenotype; ISS sequence or structural similarity; NAS non-traceable author statement; TAS traceable author statement

Genes annotated directly (19):
- CCDC88C (coiled-coil and HOOK domain protein 88C): involved in, IMP PMID:26126266
- CSNK1E (casein kinase 1 epsilon): involved in, IDA (occurs in dopaminergic neuron) PMID:23109420; IEA
- DVL1 (dishevelled segment polarity protein 1): involved in, TAS PMID:25424568
- DVL2 (dishevelled segment polarity protein 2): involved in, IMP PMID:19137009; TAS PMID:25424568; IEA
- DVL3 (dishevelled segment polarity protein 3): involved in, IMP PMID:19137009; IDA (occurs in dopaminergic neuron) PMID:23109420; TAS PMID:25424568; ISS; 1 more
- FZD10 (frizzled class receptor 10): involved in, IMP (causally upstream of regulation of actin cytoskeleton organization) PMID:19137009; IBA
- FZD4 (frizzled class receptor 4): involved in, TAS PMID:25424568; IBA
- FZD5 (frizzled class receptor 5): involved in, IDA PMID:26908622; IBA
- FZD6 (frizzled class receptor 6): involved in, IDA PMID:14747478; IBA; IEA
- FZD7 (frizzled class receptor 7): involved in, IMP PMID:19773752; IBA
- MYOC (myocilin): involved in, IMP (causally upstream of positive regulation of JNK cascade) PMID:19188438
- RAC1 (Rac family small GTPase 1): involved in, IEA
- RYK (receptor like tyrosine kinase): involved in, NAS PMID:20004982
- TIAM1 (TIAM Rac1 associated GEF 1): involved in, IDA (occurs in dopaminergic neuron) PMID:23109420; ISS (occurs in dopaminergic neuron; part of regulation of dopaminergic neuron differentiation)
- TMEM67 (transmembrane protein 67): involved in, IMP PMID:34964473
- WNT3A (Wnt family member 3A): involved in, IEA
- WNT4 (Wnt family member 4): involved in, IDA PMID:17720811
- WNT5A (Wnt family member 5A): involved in, TAS (part of postsynapse assembly; occurs in hippocampal neuron) PMID:24449494
- WNT9B (Wnt family member 9B): involved in, IDA (part of negative regulation of stem cell population maintenance; part of midbrain dopaminergic neuron differentiation) PMID:25640183

Genes annotated directly: involved in, IBA (10):
- FRZB (frizzled related protein)
- FZD1 (frizzled class receptor 1)
- FZD2 (frizzled class receptor 2)
- FZD3 (frizzled class receptor 3)
- FZD8 (frizzled class receptor 8)
- FZD9 (frizzled class receptor 9)
- SFRP1 (secreted frizzled related protein 1)
- SFRP2 (secreted frizzled related protein 2)
- SFRP4 (secreted frizzled related protein 4)
- SFRP5 (secreted frizzled related protein 5)

Further genes annotated to more specific terms (19):
- PRICKLE2 (prickle planar cell polarity protein 2)
- ARHGEF19 (Rho guanine nucleotide exchange factor 19)
- CDC42 (cell division cycle 42)
- SMURF2 (SMAD specific E3 ubiquitin protein ligase 2)
- NLK (nemo like kinase)
- VANGL1 (VANGL planar cell polarity protein 1)
- WNT7A (Wnt family member 7A)
- SMURF1 (SMAD specific E3 ubiquitin protein ligase 1)
- CELSR2 (cadherin EGF LAG seven-pass G-type receptor 2)
- WNT11 (Wnt family member 11)
- DAAM1 (dishevelled associated activator of morphogenesis 1)
- VANGL2 (VANGL planar cell polarity protein 2)
- RHOA (ras homolog family member A)
- WNT7B (Wnt family member 7B)
- CELSR3 (cadherin EGF LAG seven-pass G-type receptor 3)
- DVL1P1 (dishevelled segment polarity protein 1 pseudogene 1)
- CELSR1 (cadherin EGF LAG seven-pass G-type receptor 1)
- PRICKLE1 (prickle planar cell polarity protein 1)
- MAGI2 (membrane associated guanylate kinase, WW and PDZ domain containing 2)
